# 15735009-Table3

Organism: Homo sapiens
Source: Harmonizome dataset GeneSigDB Published Gene Signatures
Set type: PubMedID
Association: gene-PubMedID associations by PubMedID of publication reporting gene signature
Measurement: association by data aggregation

Genes (9):
- DDB2 (damage specific DNA binding protein 2)
- RAB6A (RAB6A, member RAS oncogene family)
- CCN2 (cellular communication network factor 2)
- FAS (Fas cell surface death receptor)
- CDKN1A (cyclin dependent kinase inhibitor 1A)
- GADD45A (growth arrest and DNA damage inducible alpha)
- MTUS1 (microtubule associated scaffold protein 1)
- TFPI2 (tissue factor pathway inhibitor 2)
- CDH1 (cadherin 1)

Study: PMID:15735009
Link: http://genesigdb.org/genesigdb/signaturedetail.jsp?signatureId=15735009-Table3
